microRNA set: NONHSAG010542
Species: Homo sapiens
Database: miEAA, NPInter precursor

microRNAs (4):
- hsa-mir-148b
- hsa-mir-107
- hsa-mir-6838
- hsa-mir-148a
